Transcription factor: FEV (FEV transcription factor, ETS family member)
Species: Homo sapiens
Database: ChEA3 tissue library, endocrine glands
Content: genes co-expressed with the factor in samples of this tissue

Co-expressed genes (300):
KCNQ2, CRP, VWA5B2, DBH, REG1B, TH, REG1A, CELF3, INS, LSP1, PHOX2A, CHD5, SFRP5, CRYBA2, GHRHR, INSM1, INSRR, ALLC, COL22A1, MLXIPL, CRNN, GHRH, ADGRA1, NSG2, RP11-665C14.1,
DEFA5, SLC6A2, MICALL2, KRT20, CALY, MUC6, CALR4P, KLK3, MS4A6E, KRT9, PTH1R, FAM163B, C1QTNF8, TBC1D3G, ACAP3, MTND1P14, GML, HSF4, TMEM179, UNC5A, KAT2A, NGB, EPHA8, FGF17, GPR17,
TCIRG1, WHRN, ASIC4, PPFIA2, CACNA1E, RP5-967N21.2, PLXNB3, PNMT, TSPYL2, MTND6P5, CEACAM7, CSDC2, DMPK, SST, BEGAIN, RP11-295K3.1, TNS2, LRRC4B, CES5A, MAPK8IP3, RP11-989E6.11, PKD1, MYL7, HSPB6, STARD10,
NEFM, SORCS3, NCKAP5L, FAM193B, ADAMTS10, CHGB, PLCH2, IL27, RP11-168A11.4, MIB2, CLASRP, TAF1C, RPSAP22, ANKRD24, HOXB6, ANO8, SLC38A11, COL27A1, ADGRB1, APCS, NYAP1, SEMA3B, RNF112, SEZ6L, C1orf226,
CYP11B2, IL17RC, ENGASE, ABCC8, INO80E, NPIPA1, MATCAP1, FAM156B, SEC14L1, DEFA6, HAND2, RP11-583F2.6, GOLGA6L9, PLEKHG5, SCGB1D2, CPLX2, FCN2, SPEG, TMEM259, RIPOR3, CHRNA3, PTGDS, BAIAP3, SLC18A1, KIF1A,
TBKBP1, RP11-231C14.4, ST8SIA3, AKAP8L, KIFC2, BRSK2, RTEL1, CACNG3, CCDC188, PHGR1, IFITM10, MED25, BRSK1, USP35, ABCC3, CTIF, TMEM255B, SHISA7, KRT223P, SDC3, CPLX3, MTCO1P39, RGS11, MTND3P23, PHYHIP,
OLFM4, GIGYF1, CLCN7, PARP10, LCAT, GNAO1, NECAB3, BCAN, TAFA3, HDAC10, GKN1, CROCC, RP5-966M1.6, C19orf18, HSPB7, REXO1, LCNL1, TBC1D3L, ACADVL, WDR90, AC068724.1, TNK2, SCNN1D, TNFRSF14, CDHR1,
FSTL3, NR5A1, NOXA1, IFFO1, EME2, FGR, ENTPD6, SLC16A8, AC138969.4, MT-ND3, SGSM2, NPPA, RCN3, KCNK9, MYH6, ZNF692, MTMR9LP, TAF6L, SRRM3, TRIM54, PLCB3, NPIPB3, SREBF1, AHSA2P, PPP1R35,
CCNL2, ATXN7L2, PCBP4, PLEKHO1, PFDN6, KIAA0930, ACCS, MS4A8, ME3, VPS9D1, MYO7A, ALKAL2, CACNA1B, SPTBN4, FAM43B, PPP1R1B, KRT13, AC009336.19, DLG4, FABP6, PNPLA7, TAOK2, ADAMTSL2, ZDHHC8, EVX1,
TMEM114, ATG16L2, C1QTNF1, OXER1, PILRB, ST3GAL4, PHOX2B, ALPL, ADAM33, MRAP2, CHRD, KNDC1, ATN1, GNG8, MAN2C1, RBM6, ARHGAP33, SNRNP70, CENPT, TMEM63C, PKD1P6, KLK1, RHOT2, RTEL1-TNFRSF6B, MXD4,
PDZD4, MTMR11, PABPN1, SPSB3, TNFRSF25, AC017028.1, CYCSP28, HAND1, BAHCC1, CDK9, NKD2, RIT2, ARSF, MTCO1P28, CYP11B1, MYT1, PLA2G6, AAAS, AUP1, MCOLN3, SYNGAP1, CFAP144P1, NFASC, PPP1R17, CLEC4GP1,
SLURP1, TMIE, PNLIP, GDPD5, SH2B1, CHKB, GPT, INPPL1, SLC25A28, RIN3, SEPTIN4, FNDC9, NEUROD4, ZNF205, TRMT2A, NSMF, RP11-788M5.3, MYL9, ZNF513, RUSC2, NFATC4, IDUA, PSD, HEXD, MTND1P16
